Organism: Arabidopsis thaliana
Source: Gene Ontology annotations
Aspect: biological process
Evidence codes: IBA biological aspect of ancestor; IEA electronic annotation; IGI genetic interaction; IMP mutant phenotype; TAS traceable author statement

Genes annotated directly (38):
- ABP1 (endoplasmic reticulum auxin binding protein 1): acts upstream of or within, IMP PMID:11297513 | involved in, IBA
- AT2G28620 (P-loop containing nucleoside triphosphate hydrolases superfamily protein): acts upstream of or within, IMP PMID:26745275
- AT2G41670 (P-loop containing nucleoside triphosphate hydrolases superfamily protein): acts upstream of or within, IMP PMID:10835408
- AT3G48860 (coiled-coil protein): involved in, IMP PMID:24179130; IEA; IBA
- AT5G18700 (kinase family with ARM repeat domain-containing protein): acts upstream of or within, IMP PMID:11089872; IMP PMID:19268593 | involved in, IEA
- AT5G23700 (coiled-coil protein): involved in, IEA; IBA
- ATN (cyclin family): involved in, IBA
- AUG2 (HAUS augmin-like complex subunit): acts upstream of or within, IMP PMID:22505726
- CDC2 (cell division control 2): acts upstream of or within, IMP PMID:7664733
- CLUB (CLUB): acts upstream of or within, IMP PMID:20609115
- CPI1 (cyclopropyl isomerase): acts upstream of or within, IMP PMID:18223643
- DCL1 (dicer-like 1): acts upstream of or within, IMP PMID:10556049
- DRP5A (Dynamin related protein 5A): acts upstream of or within, IMP PMID:18809930
- ESP: acts upstream of or within, IMP PMID:23898031
- FU (kinase family with ARM repeat domain-containing protein): acts upstream of or within, IMP PMID:16332535; IMP PMID:26745275 | involved in, IMP PMID:22709276
- GCP2 (gamma-tubulin complex protein 2): acts upstream of or within, IMP PMID:16603653 | involved in, IEA
- GN (sec7 domain-containing protein): acts upstream of or within, IMP PMID:8020095
- HIK (ATP binding microtubule motor family protein): acts upstream of or within, IGI with TES PMID:19825582
- KAC1 (kinesin like protein for actin based chloroplast movement 1): acts upstream of or within, TAS PMID:16448571
- KEU (Sec1/munc18-like (SM) proteins superfamily): acts upstream of or within, IMP PMID:11157980
- MAP65-1 (microtubule-associated proteins 65-1): acts upstream of or within, IMP PMID:16098102 | involved in, IBA
- MAP65-2 (microtubule-associated protein 65-2): acts upstream of or within, IGI with PLE PMID:21455028 | involved in, IBA
- MOR1 (ARM repeat superfamily protein): acts upstream of or within, IMP PMID:12198497
- MPK4 (MAP kinase 4): involved in, IMP PMID:21098735
- NPSN11 (Putative plant snare 11): acts upstream of or within, TAS PMID:12068098
- PLE (Microtubule associated protein (MAP65/ASE1) family protein): acts upstream of or within, IMP PMID:12226511; IMP PMID:18263774
- PLP3b (thioredoxin domain PLP3B-like protein): acts upstream of or within, IGI with PLP3a PMID:18390592
- POK1 (phragmoplast orienting kinesin 1): acts upstream of or within, IGI with POK2 PMID:19011093
- POK2 (phragmoplast orienting kinesin 2): acts upstream of or within, IGI with POK1 PMID:19011093; IMP PMID:30002118
- RAB11c (RAB GTPase 11C): acts upstream of or within, IMP PMID:18239134
- RANGAP1 (RAN GTPase activating protein 1): acts upstream of or within, IMP PMID:19011093 | involved in, IBA
- RPS13A (ribosomal protein S13A): acts upstream of or within, IMP PMID:10849343
- SCD1 (stomatal cytokinesis defective / SCD1 protein (SCD1)): acts upstream of or within, IMP PMID:12874123
- SNAP33 (soluble N-ethylmaleimide-sensitive factor adaptor protein 33): acts upstream of or within, IMP PMID:11591731
- TES (ATP binding microtubule motor family protein): acts upstream of or within, IGI with HIK PMID:19825582
- TPLATE (ARM repeat superfamily protein): acts upstream of or within, IMP PMID:17189342 | involved in, IBA
- TRS120 (TRS120): acts upstream of or within, IMP PMID:20713617
- TUBG1 (gamma-tubulin): acts upstream of or within, IMP PMID:16603653 | involved in, IEA

Genes annotated directly: involved in, IEA (4):
AT4G25070, AT1G33940, AT5G13260, AT4G08630

Further genes annotated to more specific terms (24):
VPS9A VAMP721 FLP AT5G12150 SAR1 AT5G19390 TRM6 TRM7 FASS AT4G34660 TRM8 DL1 NEDD1 MYB88 CSLD5 PHIP1 MYB22 TSO1 TON1B EXO70A1 AT2G38070 TON1A REN1 MYB100

GO term: cytokinesis by cell plate formation
The process of dividing the cytoplasm of a parent cell where a structure forms in the cytoplasm and grows until reaching the plasma membrane, thereby completely separating the cytoplasms of adjacent progeny cells. An example of this is found in Arabidopsis thaliana.
Identifier: GO:0000911
Parent terms: is a cytokinesis
Child terms with annotated genes: preprophase band assembly (7); phragmoplast assembly (4); cell plate assembly (15); guard mother cell cytokinesis (7); meristemoid mother cell division (1)
